Senior-Loken syndrome
Homo sapiens, GenCC gene-disease validity submissions

Identifier: MONDO:0017842

Genes (10):
- CEP164 (centrosomal protein 164): supportive (autosomal recessive, Orphanet) PMID:22863007
- CEP290 (centrosomal protein 290): supportive (autosomal recessive, Orphanet) PMID:22819833
- INVS (inversin): supportive (autosomal recessive, Orphanet) PMID:16522655 PMID:22819833
- IQCB1 (IQ motif containing B1): supportive (autosomal recessive, Orphanet) PMID:22819833
- NPHP1 (nephrocystin 1): supportive (autosomal recessive, Orphanet) PMID:22819833
- NPHP3 (nephrocystin 3): supportive (autosomal recessive, Orphanet) PMID:22819833; definitive (autosomal recessive, G2P)
- NPHP4 (nephrocystin 4): supportive (autosomal recessive, Orphanet) PMID:22819833
- SCLT1 (sodium channel and clathrin linker 1): limited (autosomal recessive, Ambry Genetics)
- SDCCAG8 (SHH signaling and ciliogenesis regulator SDCCAG8): supportive (autosomal recessive, Orphanet) PMID:22819833
- WDR19 (WD repeat domain 19): supportive (autosomal recessive, Orphanet) PMID:23683095
